GO term: rRNA (guanosine-2'-O-ribose)-methyltransferase activity
Species: Escherichia coli K-12
Database: Gene Ontology annotations
Description: Catalysis of the reaction: S-adenosyl-L-methionine + rRNA = S-adenosyl-L-homocysteine + rRNA containing 2'-O-methylguanosine.
Identifier: GO:0070039
Synonyms: rRNA (guanosine-2'-O-)-methyltransferase activity
Parent terms: is a rRNA (guanine) methyltransferase activity; is a RNA 2'-O-methyltransferase activity
Aspect: molecular function
Evidence codes: IBA biological aspect of ancestor; IEA electronic annotation; IMP mutant phenotype

Genes annotated directly (1):
- rlmB (23S rRNA 2'-O-ribose G2251 methyltransferase): enables, IMP PMID:11698387; IBA; IEA
